Organism: Mus musculus
Source: Gene Ontology annotations
Aspect: biological process
Evidence codes: IBA biological aspect of ancestor; IEA electronic annotation; IMP mutant phenotype; ISO sequence orthology

Genes annotated directly (1):
- Gfap (glial fibrillary acidic protein): involved in, IMP PMID:20797626; IBA; ISO; IEA

Further genes annotated to more specific terms (4):
- Ctsa (cathepsin A)
- Plk3 (polo like kinase 3)
- Snca (synuclein, alpha)
- Snrnp70 (small nuclear ribonucleoprotein 70 (U1))

GO term: regulation of chaperone-mediated autophagy
Any process that modulates the frequency, rate or extent of chaperone-mediated autophagy.
Identifier: GO:1904714
Parent terms: is a regulation of autophagy; is a regulation of protein catabolic process
Regulates: regulates chaperone-mediated autophagy
Child terms with annotated genes: negative regulation of chaperone-mediated autophagy (3); positive regulation of chaperone-mediated autophagy (1)
